long-chain fatty acid biosynthetic process
Nakaseomyces glabratus CBS 138, Gene Ontology annotations

The chemical reactions and pathways resulting in the formation of a long-chain fatty acid. A long-chain fatty acid has an aliphatic tail containing 13 to 22 carbons.

Identifier: GO:0042759
Synonyms: long-chain fatty acid anabolism; long-chain fatty acid biosynthesis; long-chain fatty acid formation; long-chain fatty acid synthesis
Parent terms: is a long-chain fatty acid metabolic process; is a fatty acid biosynthetic process
Child terms with annotated genes: palmitic acid biosynthetic process (1)
Aspect: biological process
Evidence codes: IEA electronic annotation

Genes annotated directly (1):
- CAGL0E06138g: acts upstream of or within, IEA
